GO term: biological process involved in interspecies interaction between organisms
Species: Candida dubliniensis CD36
Database: Gene Ontology annotations
Description: Any process evolved to enable an interaction with an organism of a different species.
Identifier: GO:0044419
Synonyms: interaction with another species; interspecies interaction; interspecies interaction between organisms; interspecies interaction with other organisms
Parent terms: is a biological_process
Aspect: biological process
Evidence codes: IMP mutant phenotype

Genes annotated directly (5):
- CRZ1 (DNA-binding transcription factor): acts upstream of or within, IMP PMID:21531874
- CNB1 (calcineurin regulatory subunit B): acts upstream of or within, IMP PMID:21531874
- CSR1 (Csr1p): acts upstream of or within, IMP PMID:26002718
- NRG1 (Nrg1p): acts upstream of or within, IMP PMID:17927699
- CNA1: acts upstream of or within, IMP PMID:21531874
